Organism: Candida tropicalis MYA-3404
Source: Gene Ontology annotations
Aspect: molecular function
Evidence codes: IEA electronic annotation

Genes annotated directly: enables, IEA (106):
ANB1, CDL1, CIC1, CTRG_00025, CTRG_00060, CTRG_00317, CTRG_00325, CTRG_00378, CTRG_00381, CTRG_00396, CTRG_00451, CTRG_00792, CTRG_00930, CTRG_01006, CTRG_01026, CTRG_01200, CTRG_01402, CTRG_01616, CTRG_01627, CTRG_01658, CTRG_01873, CTRG_02083, CTRG_02103, CTRG_02311, CTRG_02363,
CTRG_02513, CTRG_02522, CTRG_02553, CTRG_02654, CTRG_02675, CTRG_02810, CTRG_02971, CTRG_03076, CTRG_03110, CTRG_03255, CTRG_03289, CTRG_03301, CTRG_03463, CTRG_03518, CTRG_03553, CTRG_03713, CTRG_03749, CTRG_04049, CTRG_04192, CTRG_04417, CTRG_04500, CTRG_04509, CTRG_04596, CTRG_04757, CTRG_04765,
CTRG_04791, CTRG_04943, CTRG_05088, CTRG_05186, CTRG_05298, CTRG_05358, CTRG_05367, CTRG_05723, CTRG_05813, CTRG_06020, CTRG_06047, CTRG_06050, CTRG_06131, CTRG_06175, CTRG_06189, CTRG_06236, CTRG_06245, CWC22, DCP2, DCR1, FRS1, GCR3, KRR1, LHP1, MPT5,
MRPL3, MSU1, NHP2, NIP7, NOP1, PBP2, POP4, PRO1, PRP22, PRT1, PUF3, PUS4, PUS7, RBT7, RNH35, RNY11, RPB7, RPL10A, RPS15, RPS18, RPS20, RPS3, RPS42, SGD1, SMX4,
SSD1, SUI2, TERT, TIF11, TIF4631, TRM1

Further genes annotated to more specific terms (21):
CTRG_03240, CTRG_02267, CTRG_00375, CTRG_00893, FRS2, CTRG_04600, MSF1, MRP17, CTRG_01166, CTRG_05632, SEC65, SRP54, RPL9B, RPL5, CTRG_02800, MRPL6, GAR1, GCN2, SHE3, ARC1, CTRG_00310

GO term: RNA binding
Binding to an RNA molecule or a portion thereof.
Identifier: GO:0003723
Parent terms: is a nucleic acid binding
Child terms with annotated genes: tRNA binding (5); double-stranded RNA binding (3); mRNA binding (1); 7S RNA binding (6); snRNA binding (2); rRNA binding (7); snoRNA binding (2)
